# GO0006338 chromatin remodeling

Organism: Mus musculus
Source: miEAA, miRWalk GO mature

microRNAs (40):
mmu-let-7c-5p mmu-mir-100 mmu-miR-101a-3p mmu-mir-10a mmu-miR-10a-5p mmu-miR-122-5p mmu-miR-124-3p mmu-miR-133a-3p mmu-miR-136-5p mmu-miR-140-5p mmu-miR-142a-3p mmu-miR-145a-5p mmu-miR-149-5p mmu-miR-150-5p mmu-miR-155-5p mmu-miR-17-5p mmu-miR-181a-5p mmu-miR-1a-3p mmu-miR-203-3p mmu-miR-206-3p mmu-miR-221-3p mmu-miR-223-3p mmu-miR-297a-5p mmu-miR-29b-3p mmu-miR-30e-5p
mmu-miR-324-3p mmu-miR-340-5p mmu-miR-34b-5p mmu-miR-362-5p mmu-miR-425-5p mmu-miR-433-3p mmu-miR-449a-5p mmu-miR-451a mmu-miR-541-5p mmu-miR-709 mmu-miR-758-3p mmu-miR-7b-5p mmu-miR-9-5p mmu-miR-92a-3p mmu-miR-96-5p
